syndromic X-linked intellectual developmental disorder Bain type
Homo sapiens, Rat Genome Database disease ontology annotations

A syndromic X-linked syndromic intellectual disability characterized by delayed psychomotor development, impaired intellectual development with behavioral abnormalities, and musculoskeletal and growth abnormalities that has material basis in heterozygous mutation in the HNRNPH2 gene on chromosome Xq22.1.

Identifier: DOID:0070538
Synonyms: Bain type of X-linked syndromic mental retardation; HNRNPH2-related neurodevelopmental disorder; HNRNPH2-RNDD; INTELLECTUAL DISABILITY, X-LINKED, SYNDROMIC, BAIN TYPE; Mental Retardation, X-linked, Syndrome, Bain Type; MRXSB
Parent terms: is a syndromic X-linked intellectual disability
Evidence codes: IAGP association of genotype and phenotype; ISS sequence or structural similarity

Genes annotated directly (1):
- HNRNPH2 (heterogeneous nuclear ribonucleoprotein H2): IAGP from OMIM; ISS from MouseDO
